Organism: Gallus gallus
Source: miEAA, miRBase Seed family mature

microRNAs (2):
gga-miR-12220-5p gga-miR-1711

microRNA set: UGCAGUG
